GO term: myeloid leukocyte differentiation
Species: Sus scrofa
Database: Gene Ontology annotations
Description: The process in which a relatively unspecialized myeloid precursor cell acquires the specialized features of any cell of the myeloid leukocyte lineage.
Identifier: GO:0002573
Synonyms: myeloid leucocyte differentiation
Parent terms: is a leukocyte differentiation; is a myeloid cell differentiation
Child terms with annotated genes: monocyte differentiation (6); macrophage differentiation (15); osteoclast differentiation (28); granulocyte differentiation (8); myeloid dendritic cell differentiation (8); mast cell differentiation (1); mature conventional dendritic cell differentiation (2)
Aspect: biological process
Evidence codes: IEA electronic annotation

Genes annotated directly (1):
- CSF1R (colony stimulating factor 1 receptor): involved in, IEA

Further genes annotated to more specific terms (64):
- APP (amyloid beta precursor protein)
- ARID3C (AT-rich interaction domain 3C)
- BATF (basic leucine zipper ATF-like transcription factor)
- BATF2 (basic leucine zipper ATF-like transcription factor 2)
- BATF3 (basic leucine zipper ATF-like transcription factor 3)
- BMP2 (bone morphogenetic protein 2)
- CAMK4 (calcium/calmodulin dependent protein kinase IV)
- CCN4 (cellular communication network factor 4)
- CD4 (CD4 molecule)
- CD81 (CD81 molecule)
- CEBPA (CCAAT enhancer binding protein alpha)
- CEBPE (CCAAT enhancer binding protein epsilon)
- CLPB (ClpB family mitochondrial disaggregase)
- CSF1 (colony stimulating factor 1)
- CSF2 (colony stimulating factor 2)
- CSF3 (colony stimulating factor 3)
- DCSTAMP (dendrocyte expressed seven transmembrane protein)
- EFNA2 (ephrin A2)
- EPHA2 (EPH receptor A2)
- F2RL1 (F2R like trypsin receptor 1)
- FARP2 (FERM, ARH/RhoGEF and pleckstrin domain protein 2)
- GAB2 (GRB2 associated binding protein 2)
- GATA1 (GATA binding protein 1)
- GATA3 (GATA binding protein 3)
- GLO1 (glyoxalase I)
- GPR183 (G protein-coupled receptor 183)
- IFNG (interferon gamma)
- IL31RA (interleukin 31 receptor A)
- IL33R (interleukin 33 receptor)
- IL4 (interleukin 4)
- IREB2 (iron responsive element binding protein 2)
- ITGB1 (integrin subunit beta 1)
- KDM1A (lysine demethylase 1A)
- KIT (KIT proto-oncogene, receptor tyrosine kinase)
- LEF1 (lymphoid enhancer binding factor 1)
- MYH9 (myosin heavy chain 9)
- NPM1 (nucleophosmin 1)
- NR3C1 (nuclear receptor subfamily 3 group C member 1)
- NRROS (negative regulator of reactive oxygen species)
- OCSTAMP (osteoclast stimulatory transmembrane protein)
- OSCAR (osteoclast associated Ig-like receptor)
- OSTM1 (osteoclastogenesis associated transmembrane protein 1)
- P2RX5 (purinergic receptor P2X 5)
- PIR (pirin)
- PRTN3 (proteinase 3)
- QKI (QKI, KH domain containing RNA binding)
- RXRA (retinoid X receptor alpha)
- SBNO2 (strawberry notch homolog 2)
- SH3PXD2A (SH3 and PX domains 2A)
- SNX10 (sorting nexin 10)
- STAT5A (signal transducer and activator of transcription 5A)
- TAL1 (TAL bHLH transcription factor 1, erythroid differentiation factor)
- TCTA (T cell leukemia translocation altered)
- TF (transferrin)
- TFRC (transferrin receptor)
- THOC5 (THO complex subunit 5)
- TNFRSF11A (TNF receptor superfamily member 11a)
- TNFSF11 (TNF superfamily member 11)
- TRAF6 (TNF receptor associated factor 6)
- TYROBP (transmembrane immune signaling adaptor TYROBP)
- UBD (ubiquitin D)
- UCP2 (uncoupling protein 2)
- VEGFA (vascular endothelial growth factor A)
- VPS54 (VPS54 subunit of GARP complex)
